Organism: Mus musculus
Source: Alliance of Genome Resources disease annotations
Evidence codes: IEA electronic annotation

Associated genes (1):
- Syk (spleen tyrosine kinase): implicated via orthology, IEA based on SYK (Hsa)

Disease: immunodeficiency 82
A primary immunodeficiency disease that is characterized by recurrent infections with various organisms, as well as noninfectious inflammation manifest as lymphocytic organ infiltration with gastritis, colitis, and lung, liver, CNS, or skin disease and and that has material basis in heterozygous mutation in the SYK gene on chromosome 9q22.
Identifier: DOID:0061053
Synonyms: IMD82; immunodeficiency 82 with systemic inflammation
Parent terms: is a autosomal dominant disease; is a primary immunodeficiency disease; is a Inflammation
